Gene set: Fetal Development-L2-Spleen-Lymphoid Cells
Species: Homo sapiens
Database: Enrichr library Azimuth 2023
Set type: marker genes of a cell type
Resource: https://azimuth.hubmapconsortium.org/

Genes (9):
- ARHGAP24 (Rho GTPase activating protein 24)
- BANK1 (B cell scaffold protein with ankyrin repeats 1)
- CARD11 (caspase recruitment domain family member 11)
- HBA1 (hemoglobin subunit alpha 1)
- HBA2 (hemoglobin subunit alpha 2)
- HBG2 (hemoglobin subunit gamma 2)
- MS4A1 (membrane spanning 4-domains A1)
- PAX5 (paired box 5)
- RALGPS2 (Ral GEF with PH domain and SH3 binding motif 2)
